# LOC100505817

Organism: Homo sapiens
Source: LncTarD

Positively regulated targets (1):
- WT1 (WT1 transcription factor): Gastric cancer, ceRNA(miR-20a), WNT/beta-catenin signaling pathway(-);epithelial to mesenchymal transition(-);cancer progression(-);cell proliferation(-);cell migration(-);cell invasion(-); PMID 34385891
